Set: GOBP_POLYURIDYLATION_DEPENDENT_MRNA_CATABOLIC_PROCESS
Species: Mus musculus
Database: MSigDB 2026.2.Mm, GO biological process
Description: polyuridylation-dependent mRNA catabolic process
Exact source: GO:1990074

Members (5):
- Pabpn1 (poly(A) binding protein, nuclear 1)
- Tut7 (terminal uridylyl transferase 7)
- Tut4 (terminal uridylyl transferase 4)
- Dis3l2 (DIS3 like 3'-5' exoribonuclease 2)
- Tut1 (terminal uridylyl transferase 1, U6 snRNA-specific)
